microRNA set: D-serine biosynthetic process (GO:0070179)
Species: Homo sapiens
Database: miEAA, GO Annotations indirect mature

microRNAs (1):
- hsa-miR-193a-5p
